Organism: Homo sapiens
Source: Harmonizome dataset GWASdb SNP-Phenotype Associations
Set type: phenotype
Association: gene-phenotype associations by manual GWAS curation
Measurement: genetic association by data aggregation from genome-wide association and other genetic association studies

Genes (33):
GRIK2, PPFIBP1, LILRB4, NLRP13, GRIN2B, LINC00309, HS6ST3, CFL1P1, KCNJ6, TECTB, KRT33A, OTOG, CLYBL, LINC02389, RASGRF2, DTX4, MIR205HG, MSH3, AFAP1, FBXO42, FRA10AC1, MTAP, NPAS2, PIP5K1B, NLRP11,
SIX6, KLHL32, SEM1, RNLS, MAGI3, SCN8A, TCERG1, ARHGAP20

Gene set: termporal pattern
The speed at which disease manifestations appear and develop. (Human Phenotype Ontology, HP_0011008)
Link: http://jjwanglab.org/gwasdb/gwasdb2/gwasdb2/go_trait/HP:0011008
